Organism: Dictyostelium discoideum
Source: Gene Ontology annotations
Aspect: biological process
Evidence codes: IBA biological aspect of ancestor; IEA electronic annotation

Genes annotated directly (2):
- eIF3s10 (eIF-3 theta): involved in, IBA; IEA
- eIF5: involved in, IBA

Genes annotated directly: involved in, IEA (12):
eIF3s6ip, eIF3s3, DDB_G0287005, eif3d, eIF3s4, eIF3s5, eIF3s12, eIF3s6, eIF3s1, eIF3s8, eIF3s9, eIF3s2

GO term: formation of cytoplasmic translation initiation complex
Joining of the large ribosomal subunit with the translation preinitiation complex, with release of IF2/eIF2 and IF3/eIF3 or IF5B/eIF5B. This leaves the functional ribosome at the AUG, with the methionyl/formyl-methionyl-tRNA positioned at the P site.
Identifier: GO:0001732
Synonyms: cytoplasmic translation initiation complex assembly
Parent terms: is a protein-RNA complex assembly; part of cytoplasmic translational initiation
